Organism: Gallus gallus
Source: Gene Ontology annotations
Aspect: biological process
Evidence codes: IEA electronic annotation

Genes annotated directly (1):
- PRICKLE1 (prickle planar cell polarity protein 1): involved in, IEA

Further genes annotated to more specific terms (5):
MYOG, NEUROD2, PALM, PTEN, REST

GO term: response to electrical stimulus
Any process that results in a change in state or activity of a cell or an organism (in terms of movement, secretion, enzyme production, gene expression, etc.) as a result of an electrical stimulus.
Identifier: GO:0051602
Parent terms: is a response to abiotic stimulus
Child terms with annotated genes: response to electrical stimulus involved in regulation of muscle adaptation (1); cellular response to electrical stimulus (4)
